Organism: Homo sapiens
Source: Enrichr library Rare Diseases AutoRIF Gene Lists
Set type: genes associated with a disease
Resource: https://amp.pharm.mssm.edu/geneshot/

Genes (59):
- ABHD5 (abhydrolase domain containing 5, lysophosphatidic acid acyltransferase)
- ABR (ABR activator of RhoGEF and GTPase)
- ACADVL (acyl-CoA dehydrogenase very long chain)
- BCL2 (BCL2 apoptosis regulator)
- BCR (BCR activator of RhoGEF and GTPase)
- C2 (complement C2)
- C5 (complement C5)
- C6 (complement C6)
- CAD (carbamoyl-phosphate synthetase 2, aspartate transcarbamylase, and dihydroorotase)
- CARS1 (cysteinyl-tRNA synthetase 1)
- CBLC (Cbl proto-oncogene C)
- CD46 (CD46 molecule)
- CPT1A (carnitine palmitoyltransferase 1A)
- CPT2 (carnitine palmitoyltransferase 2)
- CYP2E1 (cytochrome P450 family 2 subfamily E member 1)
- CYP4B1 (cytochrome P450 family 4 subfamily B member 1)
- DMPK (DM1 protein kinase)
- EBP (EBP cholestenol delta-isomerase)
- ENDOU (endonuclease, poly(U) specific)
- ETFA (electron transfer flavoprotein subunit alpha)
- ETFB (electron transfer flavoprotein subunit beta)
- ETFDH (electron transfer flavoprotein dehydrogenase)
- FGF21 (fibroblast growth factor 21)
- GDF15 (growth differentiation factor 15)
- HLF (HLF transcription factor, PAR bZIP family member)
- IFT81 (intraflagellar transport 81)
- LCT (lactase)
- MADD (MAP kinase activating death domain)
- MAK (male germ cell associated kinase)
- MAL (mal, T cell differentiation protein (MAL blood group))
- MGA (MAX dimerization protein MGA)
- MMACHC (metabolism of cobalamin associated C)
- NAGS (N-acetylglutamate synthase)
- NDUFA2 (NADH:ubiquinone oxidoreductase subunit A2)
- NF1 (neurofibromin 1)
- OTC (ornithine transcarbamylase)
- PAH (phenylalanine hydroxylase)
- PDC (phosducin)
- PDK2 (pyruvate dehydrogenase kinase 2)
- PDK4 (pyruvate dehydrogenase kinase 4)
- PNPLA2 (patatin like domain 2, triacylglycerol lipase)
- POMC (proopiomelanocortin)
- REN (renin)
- SACS (sacsin molecular chaperone)
- SCD (stearoyl-CoA desaturase)
- SLC22A16 (solute carrier family 22 member 16)
- SLC22A2 (solute carrier family 22 member 2)
- SLC22A4 (solute carrier family 22 member 4)
- SLC22A5 (solute carrier family 22 member 5)
- SLC25A20 (solute carrier family 25 member 20)
- SLC6A14 (solute carrier family 6 member 14)
- SQSTM1 (sequestosome 1)
- TAT (tyrosine aminotransferase)
- TF (transferrin)
- TFEB (transcription factor EB)
- TMLHE (trimethyllysine hydroxylase, epsilon)
- TNF (tumor necrosis factor)
- TPM3 (tropomyosin 3)
- UCP1 (uncoupling protein 1)

Set: Primary carnitine deficiency
